Organism: Homo sapiens
Source: miEAA, GO Annotations indirect mature

microRNAs (3):
hsa-miR-140-5p, hsa-miR-484, hsa-miR-98-5p

microRNA set: 2'-deoxyadenosine deaminase activity (GO:0046936)
